# med23

Organism: Homo sapiens
Source: Harmonizome dataset GeneRIF Biological Term Annotations
Set type: biological term
Association: gene-biological term associations from literature-supported statements describing functions of genes
Measurement: association by literature curation

mediator complex subunit 23. The activation of gene transcription is a multistep process that is triggered by factors that recognize transcriptional enhancer sites in DNA. These factors work with co-activators to direct transcriptional initiation by the RNA polymerase II apparatus. The protein encoded by this gene is a subunit of the CRSP (cofactor required for SP1 activation) complex, which, along with TFIID, is required for efficient activation by SP1. This protein is also a component of other multisubunit complexes e.g. thyroid hormone receptor-(TR-) associated proteins which interact with TR and facilitate TR function on DNA templates in conjunction with initiation factors and cofactors. This protein also acts as a metastasis suppressor. Several alternatively spliced transcript variants encoding different isoforms have been described for this gene. [provided by RefSeq, Jul 2012] (NCBI Entrez Gene Database, 9439)

Genes (5):
IFNL3, KRAS, LARP7, MED23, MED28
